microRNA set: kidney development
Species: Mus musculus
Database: miEAA, miRPathDB GO Biological process mature

microRNAs (3):
mmu-miR-133b-3p, mmu-miR-133a-3p, mmu-miR-1949
